TG(20:0/18:4(6Z,9Z,12Z,15Z)/20:4(8Z,11Z,14Z,17Z))
Homo sapiens, Harmonizome dataset HMDB Metabolites of Enzymes

Link: http://www.hmdb.ca/metabolites/HMDB46122
Set type: metabolite
Association: protein-metabolite associations by manual literature curation
Measurement: association by literature curation

Genes (34):
- MOGAT3 (monoacylglycerol O-acyltransferase 3)
- MTTP (microsomal triglyceride transfer protein)
- PLB1 (phospholipase B1)
- DGAT2 (diacylglycerol O-acyltransferase 2)
- CD36 (CD36 molecule (CD36 blood group))
- P4HB (prolyl 4-hydroxylase subunit beta)
- PNLIPRP1 (pancreatic lipase related protein 1)
- MGLL (monoglyceride lipase)
- LIPC (lipase C, hepatic type)
- SLC27A1 (solute carrier family 27 member 1)
- APOA5 (apolipoprotein A5)
- APOA1 (apolipoprotein A1)
- PNLIP (pancreatic lipase)
- LIPG (lipase G, endothelial type)
- APOB (apolipoprotein B)
- CPT1B (carnitine palmitoyltransferase 1B)
- LPL (lipoprotein lipase)
- APOE (apolipoprotein E)
- PNPLA4 (patatin like domain 4, phospholipase and triacylglycerol lipase)
- LIPE (lipase E, hormone sensitive type)
- CEL (carboxyl ester lipase)
- MOGAT2 (monoacylglycerol O-acyltransferase 2)
- LIPA (lipase A, lysosomal acid type)
- DGAT1 (diacylglycerol O-acyltransferase 1)
- APOA4 (apolipoprotein A4)
- PNLIPRP2 (pancreatic lipase related protein 2 (gene/pseudogene))
- CES1 (carboxylesterase 1)
- MOGAT1 (monoacylglycerol O-acyltransferase 1)
- CETP (cholesteryl ester transfer protein)
- LIPF (lipase F, gastric type)
- PNPLA3 (patatin like domain 3, 1-acylglycerol-3-phosphate O-acyltransferase)
- APOC3 (apolipoprotein C3)
- CPT1A (carnitine palmitoyltransferase 1A)
- CPT2 (carnitine palmitoyltransferase 2)
